# LACK OF PERSEVERANCE

Organism: Homo sapiens
Source: Enrichr library GWAS Catalog 2025
Set type: genes mapped to variants associated with a trait
Resource: https://www.ebi.ac.uk/gwas

Genes (9):
NDUFS6, IRX4, SEMA6D, ACTN1, TRIQK, CIBAR1, TCERG1L, HS3ST4, ZKSCAN2
